neurodevelopmental disorder with ataxia and brain abnormalities
Rattus norvegicus, Rat Genome Database disease ontology annotations

A mitochondrial metabolism disease characterized by developmental delay, microcephaly, facial dysmorphism, epilepsy, spasticity, cerebellar ataxia and nystagmus, sensorineural hearing loss, optic atrophy, and bulbar dysfunction with neonatal/infantile onset that has material basis in homozygous mutation in the PTPMT1 gene on chromosome 11p11.

Identifier: DOID:0070808
Synonyms: NEDAXBA
Parent terms: is a autosomal recessive disease; is a microcephaly; is a epilepsy; is a mitochondrial metabolism disease; is a Facies; is a Neurodevelopmental Disorders; is a Ataxia
Evidence codes: ISO sequence orthology

Genes annotated directly (1):
- Ptpmt1 (protein tyrosine phosphatase, mitochondrial 1): ISO from ClinVar; ISO from OMIM
